Organism: Homo sapiens
Source: ChEA3 tissue library, colon
Content: genes co-expressed with the factor in samples of this tissue

Co-expressed genes (300):
ZKSCAN2, ZNF805, LINC02693, FAM27E3, CAMSAP2, SNAPC1, FAM234B, THAP9, RPS6KB1, KIF3A, HSPA12A, FOXO6, USP31, BRMS1L, H3-7, HOXB4, HLCS, ZNF623, VIRMA, CEP120, MOB1B, AQR, ZNF728, C8orf58, BLTP3A,
LRRC37A17P, ZRANB1, PALB2, TMEM245, SBNO1, ZNF79, ZNF778, ZNF561, TUBE1, RCL1, SLC9A7, EMC3-AS1, RP11-174O3.3, GAPVD1, C19orf44, MAK16, USP32, FANCM, CROCCP3, OSBPL8, NOL10, AKAP10, ZBTB43, RNMT, C5orf34,
KPNA4, ZNF106, PMS2CL, CHUK, ZNF280C, B3GALNT2, DIP2C, TGDS, RSF1, SHQ1, RFC1, SMARCA5, RBAK, RNF2, STYX, ZNF174, SAMD8, NMD3, CTD-2554C21.1, ELP1, DENND6A, DIS3, ZNF184, MFAP3L, AC009487.6,
HELZ, TRIM23, YEATS2, ULBP1, STX6, RP1-313L4.4, LRRC58, FDXACB1, TNPO1, ZNF286A, SNHG33, WDR89, CCNT1, CEP83, PABPC5, TTBK2, KANSL1L, RPS6KC1, PREPL, IWS1, ZNF658B, SAV1, HELQ, FBXO45, ARK2N,
KPNA6, CEP76, KCNAB1, SHC3, ZKSCAN5, CDC5L, DHX57, B4GALT6, ZNF525, LMBR1, MED20, ING1, SDE2, GET1, CCDC77, SDAD1P1, AASS, WRN, DYNC1LI1, TENT5B, RAET1K, POLR1E, ZBED8L, ZBTB44, PROCA1,
ZBTB24, HAPSTR1, CEP170P1, LRRC37B, TAOK1, KCTD7, SMG8, MED6, MOSMO, CEP57L1, ARL13B, RC3H2, PPM1D, TRPC1, CDON, UBASH3B, CEP97, ZNF624, MICE, LMLN, AC010646.3, ZBED6, WASHC4, BMS1, CSNK2A2,
ALG10, ROCK1, TRO, NOP58, ZNF441, ZZZ3, RP5-1021I20.4, FEM1B, NEDD1, MAP2K4, GTF2H2C, ZDHHC17, GAN, SPATA7, ZNF544, RLF, HOXA1, RO60, DLG2, DCUN1D3, NUP133, USP42, RAB11FIP2, ZBTB35, PTPRVP,
ZBED8, TYW3, SIRT1, GNB5, ANKRD33B, SETMAR, ZNF35, PTPN11, SLC19A2, EXOC8, RPS10P3, NSUN6, TANC2, WAPL, BBX, LURAP1, ZBTB41, RP11-51L5.7, CSNK1A1, TRMT44, ELOA, EXTL1, KLHL26, ZFP90, SUGT1P1,
SETD7, ABL2, RFESD, DGKG, NUP153, NAA15, MIGA1, RP11-308D16.2, ZKSCAN8, CCP110, NOA1, ZMYM4, NBPF26, NKIRAS1, TASOR2, PAPOLG, BTRC, TOR1AIP2, SYNE3, SNAP47, TXNRD3, MEMO1, TAF2, CDC40, DKC1,
RPL23A, RIC1, MOCS3, TULP4, ADAM17, DYRK3, ZBTB46, OBI1, ZC3H12B, INTS2, AHCTF1, TEC, RUMY1, TJP1, IFT56, FOXO3B, CCSAP, EIF1AD, PRIM2, MCM8, LVRN, PIK3C2A, ZFP1, CLTCL1, DHX8,
CHEK1, CDS2, STRN3, CHD8, CLPB, DZIP1L, CLASP2, TGS1, NOC3L, RCBTB1, POLB, WDCP, SESTD1, CFAP97, MGA, GRPEL2, MOK, HSPB7, ZBTB21, FNIP1, AC096949.1, MNAT1, ZNF670, UBE2Q2, GSTCD,
METTL16, NUP58, HEATR6, FBXL13, FAM149B1, EFCAB13, FAM114A2, TRIM58, ADAM21, ALS2, ANGEL2, C2orf42, CH17-472G23.2, RPL21, TERF1, NUTM2A, TCAM1P, GOLGA8J, HBS1L, RP11-61N20.3, ATP6V1E2, CAMSAP1, PHTF2, GAS2L3, CDC14B

Transcription factor: ZNF699 (zinc finger protein 699)
